Gene list: Signaling by AXIN mutants
Species: Homo sapiens
Database: Harmonizome dataset Reactome Pathways 2024
Link: https://reactome.org/PathwayBrowser/#/R-HSA-4839735
Set type: pathway
Association: protein-pathway associations from curated pathways
Measurement: association by literature curation

Genes (14):
- PPP2R5E (protein phosphatase 2 regulatory subunit B'epsilon)
- AMER1 (APC membrane recruitment protein 1)
- PPP2R1A (protein phosphatase 2 scaffold subunit Aalpha)
- PPP2R1B (protein phosphatase 2 scaffold subunit Abeta)
- APC (APC regulator of Wnt signaling pathway)
- PPP2R5C (protein phosphatase 2 regulatory subunit B'gamma)
- GSK3B (glycogen synthase kinase 3 beta)
- PPP2R5A (protein phosphatase 2 regulatory subunit B'alpha)
- AXIN1 (axin 1)
- PPP2CB (protein phosphatase 2 catalytic subunit beta)
- CSNK1A1 (casein kinase 1 alpha 1)
- PPP2R5B (protein phosphatase 2 regulatory subunit B'beta)
- PPP2CA (protein phosphatase 2 catalytic subunit alpha)
- PPP2R5D (protein phosphatase 2 regulatory subunit B'delta)
